Organism: Macaca mulatta
Source: Gene Ontology annotations
Aspect: molecular function
Evidence codes: IEA electronic annotation

Genes annotated directly (1):
- PIN1: enables, IEA

Further genes annotated to more specific terms (48):
- A0A1D5QHK7
- A0A5F7ZZI9
- A0A5F8A0A9
- A0A5F8A222
- A0A5F8A6W5
- A0A5F8AF49
- AIP (aryl hydrocarbon receptor interacting protein)
- AIPL1 (aryl hydrocarbon receptor interacting protein like 1)
- CWC27 (CWC27 spliceosome associated cyclophilin)
- DEGS1 (delta 4-desaturase, sphingolipid 1)
- F6PMJ6
- F6YD24
- FKBP10
- FKBP11
- FKBP14
- FKBP15
- FKBP1A
- FKBP1B
- FKBP2
- FKBP3
- FKBP4
- FKBP5
- FKBP6
- FKBP7
- FKBP8
- FKBP9
- GSTZ1 (glutathione S-transferase zeta 1)
- LOC100430373
- NKTR (natural killer cell triggering receptor)
- PIN4
- PPIA
- PPIB
- PPIC
- PPID
- PPIE
- PPIF
- PPIG
- PPIH
- PPIL1
- PPIL2
- PPIL3
- PPIL4
- PPIL6
- PPWD1
- PTPA (protein phosphatase 2 phosphatase activator)
- RANBP2 (RAN binding protein 2)
- RPE65 (retinoid isomerohydrolase RPE65)
- TRIM5 (tripartite motif containing 5)

GO term: cis-trans isomerase activity
Catalysis of a reaction that interconverts cis and trans isomers. Atoms or groups are termed cis or trans to one another when they lie respectively on the same or on opposite sides of a reference plane identifiable as common among stereoisomers.
Identifier: GO:0016859
Parent terms: is a isomerase activity
Child terms with annotated genes: peptidyl-prolyl cis-trans isomerase activity (46); maleylacetoacetate isomerase activity (1); retinol isomerase activity (2)
